Eliurus webbi: curated Gene Ontology annotations
Source: UniProt-GOA
Evidence codes: ISS sequence or structural similarity

mitochondrial inner membrane (cellular component, GO:0005743)
- MT-CYB (Cytochrome b): located in, ISS
